Organism: Homo sapiens
Source: DSigDB
Evidence: PubChem bioassay activity

Targets (7):
- CYP19A1 (cytochrome P450 family 19 subfamily A member 1): Potency 0.015 uM; Potency 0.0211 uM
- HSPB1 (heat shock protein family B (small) member 1): Ratio Potency (uM) 0.310147 uM
- NFE2L2 (NFE2 like bZIP transcription factor 2): Ratio Potency (uM) 0.0195689 uM; Potency 0.0237 uM
- TDP1 (tyrosyl-DNA phosphodiesterase 1): Potency 0.0042 uM; Potency 0.0075 uM; Potency 0.0119 uM; Potency 0.0133 uM
- PPARD (peroxisome proliferator activated receptor delta)
- AR (androgen receptor): Ratio Potency (uM) 0.00989298 uM; Potency 0.015 uM; Potency 0.0211 uM; AR Potency (uM) 0.0228175 uM
- ESR1 (estrogen receptor 1): Ratio Potency (uM) 0.0213138 uM; ER Potency (uM) 0.0473079 uM; Potency 0.0531 uM; Potency 0.0668 uM

Compound: Bortezomib
